Organism: Xenopus laevis
Source: Gene Ontology annotations
Aspect: biological process
Evidence codes: IDA direct assay; ISS sequence or structural similarity

Genes annotated directly (2):
- mad2l2.S (mitotic arrest deficient 2 like 2 S homeolog): acts upstream of or within, ISS
- topbp1.L (DNA topoisomerase II binding protein 1 L homeolog): acts upstream of or within, IDA PMID:16530042

GO term: positive regulation of peptidyl-serine phosphorylation
Any process that activates or increases the frequency, rate or extent of the phosphorylation of peptidyl-serine.
Identifier: GO:0033138
Parent terms: is a positive regulation of protein phosphorylation; is a regulation of peptidyl-serine phosphorylation
Regulates: positively regulates peptidyl-serine phosphorylation
